VDR (vitamin D receptor)
Homo sapiens, ChEA3 tissue library, cervix

Content: genes co-expressed with the factor in samples of this tissue

Co-expressed genes (300):
TNFRSF8, TMEM255B, TNIK, PALM2AKAP2, DSE, MTMR10, TSPAN14, ZNF93, ADORA2B, TMCC3, PLAU, ZNF542P, HACD4, ZNF577, ITGA4, PCYT1A, PRNP, AREG, FAM167A, LIMK2, IFNLR1, ANKRD7, JAG1, B3GALNT1, CYB5R2,
MOB3B, FILIP1L, RPSAP52, ARL4C, LRCH1, TRMT6, RAB3GAP1, CTCFL, MMP1, CTSC, INHBA, VEZT, FYTTD1, LUZP1, B4GALT6, MAOA, RAC2, SDR42E1, ARHGAP22, NTM, CD9, CDS2, STEAP2, TFPI2, DKK1,
ENC1, TJP2, CCDC8, RPL41P2, F11R, STAM2, RBBP9, SCOC, OSR1, IL4R, TGFBR2, CHRNB1, LRATD1, ANTXR2, TBX18, MOB4, GRIP1, SH2B3, IFI27L2, FDX1P1, LRRC49, ADAM19, PTPN1, DNAAF9, PSEN1,
ACTR3, RP11-334L9.1, CYGB, MLF1, EVA1A, SERINC3, MYO1B, MTSS1, FLRT2, ABI1, CD44, MT1L, RNF43, SPTLC2, SEL1L, CREB3, PRDM8, PCDHGC3, GJB2, ZNF354C, PAFAH1B2, ZNF518B, ETS1, SMIM3, INPP4B,
B3GNT5, RBM46, EMB, RPL7AP28, FRMD4B, LRRC8C, FBXL21P, ELOVL7, TNFRSF21, INSYN2B, GPR153, GSKIP, GJC1, ERP44, CHMP2B, PCDHGC5, SLC10A7, GPAT2, LPAR3, SRC, EMP1, FGF5, RAB38, BCAP29, APCDD1L,
CPNE4, CDS1, ARRDC4, MOK, EIF5A2, STEAP1B, DUSP10, THBS1, TACC1, ITCH, GALNT5, F2RL1, ELK3, UBE2D3, THBD, ATP8B1, INAVA, CDC42EP5, CNTN1, NRCAM, GPAT3, CAMK2N1, PPP1R14C, GSTO1, HTR7,
RMI1, KDF1, SQOR, EDNRA, STX7, GNA15, ELAVL2, ACTBL2, CNOT6LP1, ANXA1, XIAP, FRMD4A, BNIP3P17, CDIN1, RSPO4, IGF2BP2, CDHR1, FUT8, RP11-478C6.6, LAMC2, OAT, MFSD2A, AC087762.1, USP38, COL22A1,
BNC1, PNLIPRP3, RPS26P4, SLFN13, ASH2L, ATP11B, HMGA2, PTHLH, OR2W3, FBLIM1, PRKAG2, SLC4A3, KCTD8, ADGRF4, ARHGEF3, TGFA, PAK2, SNX6, SRPX, ZFP37, S100A14, C14orf39, PLPPR5, QRFPR, DUSP11,
ARSI, CDH3, GABRA5, ZNF732, VSTM2L, ACTR10, SIRPA, MTMR6, RP11-346C16.4, DCBLD2, FGFBP1, RP11-402P6.12, CLDN12, MATN3, CDC50B, STRN3, ANKRD20A10P, SLC26A2, STK17B, RP11-1396O13.2, CA13, ALDH1A3, ARHGAP29, CHST11, WIF1,
GALNT3, SLC25A30, KPNA4, HK1, CALM2, RP11-159H3.1, FLRT3, FAM3C2P, ZNF585B, PCDHAC1, PCNPP3, NT5E, ZBED2, KCNQ5, SPCS3, BEX1, AD000091.3, ITGB6, STEAP1, ESX1, PTBP3, MUC15, BEX2, NETO1, CCSER2,
TMEM171, RIPPLY2, CRYBG1, MSANTD3, HSD17B12, RALB, ZHX2, SLC26A7, TRIP11, UGCG, ARB2BP, HTR1B, MB21D2, GYG1P1, ASIC2, CYP24A1, ZNF878, P2RY2, ZNF85, CDC42, LAMP2, MAGEE1, PDCD1LG2, TNC, BCRP4,
RNF152, PCDHGB5, ITGA6, ANXA2, PCNX4, AFAP1L2, TRNP1, TP63, CCNA1, EFR3A, ZNF560, EPHB2, KRT19P1, RP11-810K23.10, TMEM125, ATP10D, NAA20, GPR150, TMEM40, MAJIN, TCF7L1, C1orf116, PDE4DIP, SRP54, RPSAP21
